Organism: Homo sapiens
Source: miEAA, MNDR precursor

microRNAs (3):
hsa-mir-183, hsa-mir-182, hsa-mir-96

microRNA set: Hyperactivity disorder
